Gene list: gliogenesis (GO:0042063)
Species: Drosophila melanogaster
Database: FlyEnrichr library GO Biological Process 2018
Set type: genes annotated to a Gene Ontology biological process

Genes (42):
- bdl (borderless)
- bnb (bangles and beads)
- bnl (branchless)
- btl (breathless)
- crn (crooked neck)
- CSN5 (COP9 signalosome subunit 5)
- Delta (delta)
- dup (double parked)
- ey (eyeless)
- fra (frazzled)
- fzr (fizzy-related)
- gcm (glial cells missing)
- gcm2 (gcm2)
- gish (gilgamesh)
- hh (hedgehog)
- hkb (huckebein)
- how (held out wings)
- htl (heartless)
- ine (inebriated)
- jing (jing)
- kuz (kuzbanian)
- loco (locomotion defects)
- N (Notch)
- nej (nejire)
- NetA (Netrin-A)
- NetB (Netrin-B)
- not (non-stop)
- numb (numb)
- poe (purity of essence)
- pros (prospero)
- pyr (pyramus)
- Rac1 (Rac1)
- repo (reversed polarity)
- retn (retained)
- Rho1 (Rho1)
- sli (slit)
- so (sine oculis)
- spin (spinster)
- tgo (tango)
- ths (thisbe)
- unc-5 (unc-5)
- XNP (XNP)
